microRNA set: SRP-dependent cotranslational protein targeting to membrane, translocation (GO:0006616)
Species: Mus musculus
Database: miEAA, GO Annotations indirect mature

microRNAs (7):
mmu-miR-30e-5p, mmu-miR-369-3p, mmu-miR-34b-3p, mmu-miR-698-3p, mmu-miR-34b-5p, mmu-miR-1896, mmu-miR-374c-5p
